microtubule polymerization
Mus musculus, Gene Ontology annotations

The addition of tubulin heterodimers to one or both ends of a microtubule.

Identifier: GO:0046785
Synonyms: microtubule assembly
Parent terms: is a microtubule polymerization or depolymerization; is a protein polymerization; is a supramolecular fiber organization
Child terms with annotated genes: microtubule nucleation (28)
Aspect: biological process
Evidence codes: IBA biological aspect of ancestor; IDA direct assay; IEA electronic annotation; IMP mutant phenotype; ISO sequence orthology; ISS sequence or structural similarity; TAS traceable author statement

Genes annotated directly (26):
- Cav1 (caveolin 1, caveolae protein): involved in, ISO
- Cfap100 (cilia and flagella associated protein 100): involved in, ISS; ISO
- Ckap2 (cytoskeleton associated protein 2): acts upstream of or within, IDA PMID:35029146
- Ckap5 (cytoskeleton associated protein 5): involved in, IEA; IBA
- Cnp (2',3'-cyclic nucleotide 3' phosphodiesterase): involved in, ISS (part of oligodendrocyte differentiation); ISO
- Cpap (centrosome assembly and centriole elongation protein): involved in, IEA; ISO
- Diaph3 (diaphanous related formin 3): acts upstream of or within, IDA PMID:18458159; IMP PMID:18458159; IDA PMID:24069443
- Fbxo5 (F-box protein 5): acts upstream of or within, IDA (occurs in oocyte) PMID:17190794
- Fgf13 (fibroblast growth factor 13): involved in, IMP PMID:22726441
- Gorasp2 (golgi reassembly stacking protein 2): acts upstream of or within, IDA PMID:39765234; IMP PMID:39765234
- Gulp1 (GULP, engulfment adaptor PTB domain containing 1): acts upstream of or within, IMP (occurs in osteoclast) PMID:36870066
- Hdgfl3 (HDGF like 3): involved in, IDA PMID:19237540
- Map4 (microtubule-associated protein 4): involved in, ISO
- Map7d3 (MAP7 domain containing 3): involved in, ISS; ISO
- Mapre1 (microtubule-associated protein, RP/EB family, member 1): involved in, IDA PMID:24706950
- Mapt (microtubule-associated protein tau): involved in, ISO
- Rp1 (retinitis pigmentosa 1 (human)): involved in, TAS PMID:23281133
- Slc39a13 (solute carrier family 39 (metal ion transporter), member 13): acts upstream of or within, IMP PMID:39765234
- Tppp (tubulin polymerization promoting protein): involved in, IDA PMID:18028908; IEA; ISS; IBA; 1 more
- Tppp2 (tubulin polymerization-promoting protein family member 2): involved in, IEA; IBA
- Tppp3 (tubulin polymerization-promoting protein family member 3): involved in, IEA; IBA
- Trpv4 (transient receptor potential cation channel, subfamily V, member 4): involved in, ISO; IEA
- Tuba1a (tubulin, alpha 1A): involved in, IMP PMID:28687665; IMP PMID:32184299
- Tubb1 (tubulin, beta 1 class VI): involved in, IMP PMID:30446499
- Wdr72 (WD repeat domain 72): acts upstream of or within, IMP PMID:35181734
- Zfp207 (zinc finger protein 207): involved in, ISS

Genes annotated directly: acts upstream of or within, ISO (7):
- Cdk1 (cyclin dependent kinase 1)
- Cstpp1 (centriolar satellite-associated tubulin polyglutamylase complex regulator 1)
- Lrrc49 (leucine rich repeat containing 49)
- Mark4 (MAP/microtubule affinity regulating kinase 4)
- Tpgs1 (tubulin polyglutamylase complex subunit 1)
- Tpgs2 (tubulin polyglutamylase complex subunit 2)
- Ttll1 (tubulin tyrosine ligase-like 1)

Further genes annotated to more specific terms (26):
- Akap9 (A kinase anchor protein 9)
- Ccdc57 (coiled-coil domain containing 57)
- Ccdc66 (coiled-coil domain containing 66)
- Cep192 (centrosomal protein 192)
- Clasp1 (CLIP associating protein 1)
- Clasp2 (CLIP associating protein 2)
- Csnk1d (casein kinase 1, delta)
- Golga2 (golgin A2)
- Haus2 (HAUS augmin-like complex, subunit 2)
- Mzt1 (mitotic spindle organizing protein 1)
- Nde1 (nudE neurodevelopment protein 1)
- Ndel1 (nudE neurodevelopment protein 1 like 1)
- Nedd1 (neural precursor cell expressed, developmentally down-regulated gene 1)
- Nin (ninein)
- Pcnt (pericentrin (kendrin))
- Slain1 (SLAIN motif family, member 1)
- Slain2 (SLAIN motif family, member 2)
- Ssna1 (SS nuclear autoantigen 1)
- Tpx2 (TPX2, microtubule-associated)
- Tubg1 (tubulin, gamma 1)
- Tubg2 (tubulin, gamma 2)
- Tubgcp2 (tubulin, gamma complex component 2)
- Tubgcp3 (tubulin, gamma complex component 3)
- Tubgcp4 (tubulin, gamma complex component 4)
- Tubgcp5 (tubulin, gamma complex component 5)
- Tubgcp6 (tubulin, gamma complex component 6)
